Relations of Homo sapiens ETV7 in MSigDB transcription factor motif sets, through Pathway Commons

ETV7 controls expression of ABCA1; ACSL5; ADAMTS4; AGAP2; AGL; AGPAT1; ALDH16A1; AMD1; ANKS3; AP5M1; APPL2; ARAP1; ARFIP2; ARHGAP1; ARHGAP15; ARHGAP4; ARHGAP45; ARHGEF7; ARRB2; BIN3; BTAF1; C1QTNF6; C2CD2L; CANX; CAP1.
ETV7 controls expression of CAPZA1; CASP8; CAST; CCDC85B; CCL2; CD247; CD2BP2; CD3E; CD40LG; CD79A; CGGBP1; CHD2; CHMP1B; CIAO2A; CKS1B; CLEC4D; CLINT1; CLMN; CMTM6; CNTROB; CORO1C; CPNE8; CSAD; CSGALNACT2; CTR9.
ETV7 controls expression of CTSS; CTSW; CTTNBP2NL; DAPP1; DCLRE1C; DCTN5; DCUN1D3; DDIT3; DDX50; DEPDC4; DES; DGKA; DIABLO; DMTF1; DNAJC14; DPCD; DPP3; DPPA4; E2F5; EDEM3; ELK4; ERCC6; ERH; ESRRA; EXOC5.
ETV7 controls expression of EXTL2; FBXO22; FCHO1; FIBP; FOXN3; FURIN; FXYD5; GFI1; GGT7; GMPR2; GRB7; GTSF1; HBEGF; HCLS1; HEATR6; HERC4; HIRIP3; HM13; HMGA1; HOXC4; HSP90B1; HYAL2; IKBKB; IL11RA; IL23A.
ETV7 controls expression of ING4; INO80; INO80B; INO80E; INTS3; ISCU; ITFG1; JPH4; JUNB; KAT5; KDF1; KTN1; LCP1; LIME1; LIN28A; LSR; LTBR; LYN; LYPLA2; MAP3K11; MAP4K2; MARK1; MARK3; MCRS1; MED26.
ETV7 controls expression of MEIS1; MGAT4A; MIDEAS; MINDY1; MRPL52; MSANTD2; MUSK; NASP; NDUFS2; NEDD8; NHERF1; NIPAL2; NR1D1; NXT2; OGG1; PAFAH1B2; PALB2; PIH1D1; PIK3R4; PLCG1; PNMA1; POLL; POU3F4; PPIL1; PPP4C.
ETV7 controls expression of PRKACA; PRKACB; PSMC2; PSMD13; PTK2; PTPN6; PYM1; PYROXD1; RAB43; RALB; RGS14; RGS3; RHOV; RIN1; RIN3; RINL; RIPOR1; RLIM; RNF6; RNPS1; RPF1; RUNDC3A; SART3; SCAMP2; SEC24C.
ETV7 controls expression of SEMA4C; SF3B4; SHC1; SIPA1; SIRT3; SLC25A5; SLC30A7; SLC39A11; SLC39A9; SLU7; SNRPB; SNX1; SOX14; SPIB; ST7L; STARD13; STAT4; STX11; SUPT4H1; SYVN1; TAF5; TAF8; TCF12; TEAD3; TFE3.
ETV7 controls expression of TGIF2; TIMM10; TIMM10B; TMEM138; TMEM185A; TMEM71; TNRC6A; TNS2; TRAPPC1; TRIM41; TRMT2B; TUSC3; U2AF2; UBE2N; UGGT2; USP3; VAMP8; VPS25; WDFY4; ZBTB41; ZDHHC5; ZKSCAN5; ZMAT3; ZMYND8; ZNF384.
ETV7 controls expression of ZNF408; ZNF646; ZNF668; ZNF687; ZNF768.